Gene list: PAX4
Species: Homo sapiens
Database: Harmonizome dataset JASPAR Predicted Transcription Factor Targets
Description: paired box 4. This gene is a member of the paired box (PAX) family of transcription factors. Members of this gene family typically contain a paired box domain, an octapeptide, and a paired-type homeodomain. These genes play critical roles during fetal development and cancer growth. The paired box 4 gene is involved in pancreatic islet development and mouse studies have demonstrated a role for this gene in differentiation of insulin-producing beta cells. [provided by RefSeq, Jul 2008] (NCBI Entrez Gene Database, 5078)
Link: http://www.ncbi.nlm.nih.gov/gene/5078
Set type: transcription factor
Association: target gene-transcription factor associations predicted using known transcription factor binding site motifs
Measurement: association by computational motif search

Genes (5):
- PRSS35 (serine protease 35)
- VAMP7 (vesicle associated membrane protein 7)
- ATP6V0A2 (ATPase H+ transporting V0 subunit a2)
- SPTLC1 (serine palmitoyltransferase long chain base subunit 1)
- CCL28 (C-C motif chemokine ligand 28)
